# positive regulation of prostaglandin-endoperoxide synthase activity (GO:0060585)

Organism: Homo sapiens
Source: miEAA, GO Annotations indirect mature

microRNAs (96):
- hsa-let-7a-5p
- hsa-let-7b-5p
- hsa-let-7c-5p
- hsa-let-7d-5p
- hsa-let-7e-5p
- hsa-let-7f-5p
- hsa-let-7g-5p
- hsa-let-7i-5p
- hsa-miR-1-3p
- hsa-miR-10a-5p
- hsa-miR-122-5p
- hsa-miR-124-3p
- hsa-miR-125a-5p
- hsa-miR-1279
- hsa-miR-1281
- hsa-miR-1294
- hsa-miR-1298-5p
- hsa-miR-130a-3p
- hsa-miR-130b-3p
- hsa-miR-155-5p
- hsa-miR-192-5p
- hsa-miR-199a-5p
- hsa-miR-19a-5p
- hsa-miR-19b-1-5p
- hsa-miR-19b-2-5p
- hsa-miR-202-3p
- hsa-miR-215-5p
- hsa-miR-26b-5p
- hsa-miR-301a-3p
- hsa-miR-301b-3p
- hsa-miR-3183
- hsa-miR-3190-5p
- hsa-miR-3191-5p
- hsa-miR-320a-3p
- hsa-miR-320b
- hsa-miR-320c
- hsa-miR-33a-5p
- hsa-miR-33b-5p
- hsa-miR-3529-5p
- hsa-miR-3606-3p
- hsa-miR-3666
- hsa-miR-3680-3p
- hsa-miR-379-5p
- hsa-miR-3927-3p
- hsa-miR-4279
- hsa-miR-4282
- hsa-miR-4295
- hsa-miR-4328
- hsa-miR-433-3p
- hsa-miR-4458
- hsa-miR-4500
- hsa-miR-450b-5p
- hsa-miR-454-3p
- hsa-miR-4668-3p
- hsa-miR-4701-5p
- hsa-miR-4710
- hsa-miR-4723-3p
- hsa-miR-4727-5p
- hsa-miR-4768-5p
- hsa-miR-4769-3p
- hsa-miR-5001-3p
- hsa-miR-507
- hsa-miR-513a-3p
- hsa-miR-513c-3p
- hsa-miR-5193
- hsa-miR-520d-5p
- hsa-miR-524-5p
- hsa-miR-557
- hsa-miR-588
- hsa-miR-605-5p
- hsa-miR-6074
- hsa-miR-648
- hsa-miR-660-3p
- hsa-miR-664a-3p
- hsa-miR-670-3p
- hsa-miR-6728-3p
- hsa-miR-6738-3p
- hsa-miR-6740-3p
- hsa-miR-6769b-3p
- hsa-miR-6779-3p
- hsa-miR-6800-5p
- hsa-miR-6809-3p
- hsa-miR-6817-5p
- hsa-miR-6831-5p
- hsa-miR-6833-3p
- hsa-miR-6845-3p
- hsa-miR-6873-3p
- hsa-miR-6880-3p
- hsa-miR-6886-3p
- hsa-miR-7111-3p
- hsa-miR-7154-5p
- hsa-miR-759
- hsa-miR-8060
- hsa-miR-8063
- hsa-miR-942-5p
- hsa-miR-98-5p
